Organism: Aspergillus nidulans FGSC A4
Source: Gene Ontology annotations
Aspect: cellular component
Evidence codes: IBA biological aspect of ancestor; IEA electronic annotation

Genes annotated directly (4):
- ANIA_09463 (putative Ras GTPase activating protein): is active in, IBA
- ANIA_06732 (putative cytokinesis EF-hand protein Cdc4): is active in, IBA; IEA
- sepA: is active in, IBA
- ANIA_04706 (type II myosin): is active in, IBA

Genes annotated directly: is active in, IEA (6):
- ANIA_04085 (protein phosphatase 2A structural subunit TPD3)
- ANIA_05686 (tropomyosin tpmA)
- ANIA_06341 (coronin)
- ANIA_07707 (alpha-actinin, sarcomeric (f-actin cross linking protein))
- ANIA_08751 (serine/threonine-protein kinase sidB)
- cdcA (phosphoprotein phosphatase CDC14)

Further genes annotated to more specific terms (3):
ANIA_04963 ANIA_03815 acnA

GO term: mitotic actomyosin contractile ring
A cytoskeletal structure composed of actin filaments, myosin, and myosin-associated proteins that forms beneath the plasma membrane of many cells, including animal cells and yeast cells, in a plane perpendicular to the axis of the mitotic spindle, i.e. the cell division plane. Ring contraction is associated with centripetal growth of the membrane that divides the cytoplasm of the two future daughter cells. In animal cells, the mitotic contractile ring is located inside the plasma membrane at the location of the cleavage furrow. In budding fungal cells, e.g. mitotic S. cerevisiae cells, the mitotic contractile ring forms beneath the plasma membrane at the mother-bud neck before mitosis.
Identifier: GO:0110085
Parent terms: is a actomyosin contractile ring
Child terms with annotated genes: cellular bud neck contractile ring (1); mitotic actomyosin contractile ring, proximal layer (3); mitotic actomyosin contractile ring, intermediate layer (4); mitotic actomyosin contractile ring, distal actin filament layer (1)
